Organism: Homo sapiens
Source: DSigDB
Evidence: kinase inhibitor profiling, Roche panel

Targets (4):
- CDC7 (cell division cycle 7): Ki 1.25893 nM
- CDK2 (cyclin dependent kinase 2): Ki 5.01187 nM
- GSK3B (glycogen synthase kinase 3 beta): Ki 12.5893 nM
- MKNK2 (MAPK interacting serine/threonine kinase 2): Ki 10.0 nM

Compound: Kinome_255
